KCNH7 (Homo sapiens): relations recorded in curated interaction databases

KCNH7 interacts with CUL4A (BioGRID) [PMID 32235678]; GRB2 (IntAct) [PMID 17474147]; KCNH2 (BioGRID) [PMID 33961781]; LRSAM1 (BioGRID) [PMID 33961781]; NEK4 (IntAct/BioGRID) [PMID 25798074].